Set: response to hydroxyurea
Species: Homo sapiens
Database: Harmonizome dataset GO Biological Process Annotations 2025
Description: Any process that results in a change in state or activity of a cell or an organism (in terms of movement, secretion, enzyme production, gene expression, etc.) as a result of a hydroxyurea stimulus. (Gene Ontology, GO_0072710)
Link: http://amigo.geneontology.org/amigo/term/GO:0072710
Set type: biological process
Association: gene-biological process associations from curated gene annotations
Measurement: association by literature curation

Genes (10):
- BLM (BLM RecQ like helicase)
- KAT7 (lysine acetyltransferase 7)
- NSMCE3 (NSE3 component of SMC5/6 complex)
- SPIDR (scaffold protein involved in DNA repair)
- RTF2 (replication termination factor 2)
- DDI2 (DDI proteasomal shuttling factor 2)
- DDI1 (DDI proteasomal shuttling factor 1)
- DDX11 (DEAD/H-box helicase 11)
- ATRX (ATRX chromatin remodeler)
- TIMELESS (timeless circadian regulator)
